# CHEBULAGIC ACID

Organism: Homo sapiens
Source: Probes & Drugs

Targets (13):
- PRKCZ (protein kinase C zeta): biochemical pActivity 4.52
- PRKCH (protein kinase C eta): biochemical pActivity 4.52
- SQLE (squalene epoxidase): biochemical pActivity 5.5
- PRKCE (protein kinase C epsilon): biochemical pActivity 4.52
- TOP1 (DNA topoisomerase I): biochemical pActivity 7.15
- PRKCI (protein kinase C iota): biochemical pActivity 4.52
- PRKCG (protein kinase C gamma): biochemical pActivity 4.52
- PRKD1 (protein kinase D1): biochemical pActivity 4.52
- PRKCB (protein kinase C beta): biochemical pActivity 4.52
- PRKD3 (protein kinase D3): biochemical pActivity 4.52
- PRKCD (protein kinase C delta): biochemical pActivity 4.52
- PRKCA (protein kinase C alpha): biochemical pActivity 4.52
- PRKCQ (protein kinase C theta): biochemical pActivity 4.52
